Structure: right auricular region
Species: Mus musculus
Database: Alliance of Genome Resources curated wild-type expression
Identifier: EMAPA:16824
Parent terms: is a common atrial chamber auricular region; part of common atrial chamber right part
Child terms with annotated genes: right auricular region endocardial lining (1)
Aspect: anatomical structure

Genes expressed here (1):
- Nppa (natriuretic peptide type A): (TS17, RNA in situ) PMID:10882515

Further genes annotated to more specific terms (1):
- Tmsb4x (thymosin, beta 4, X chromosome)
